Phenotype: abnormal infrahyoid muscle morphology
Species: Mus musculus
Database: Mouse Genome Informatics, Mammalian Phenotype annotations of single-gene genotypes
Description: any structural anomaly of any of the four paired muscles located in the anterior neck below the hyoid bone, within the muscular triangle; these muscles are long and flat in shape, similar to a belt or strap, and are responsible for depressing the hyoid during swallowing; they either originate from or insert on to the hyoid bone and include the sternohyoid, sternothyroid, thyrohyoid and omohyoid muscles
Identifier: MP:0013966
Parent terms: is a abnormal pharyngeal muscle morphology
Child terms with annotated genes: abnormal infrahyoid muscle connection (16)

Genes whose perturbation gives this phenotype (4):
- H13 (histocompatibility 13): H13<tm1b(KOMP)Wtsi>/H13<tm1b(KOMP)Wtsi>
- Npat (nuclear protein in the AT region): Npat<tm1b(EUCOMM)Wtsi>/Npat<tm1b(EUCOMM)Wtsi>
- Tulp4 (TUB like protein 4): Tulp4<tm1a(KOMP)Wtsi>/Tulp4<+> PMID:38115643
- Xpnpep1 (X-prolyl aminopeptidase (aminopeptidase P) 1, soluble): Xpnpep1<tm1a(KOMP)Wtsi>/Xpnpep1<tm1a(KOMP)Wtsi>

Further genes annotated to more specific terms (14):
Actn4, B9d2, Cbx6, Ltap1, Morc2a, Mybphl, Nsun2, Pdzk1, Psph, Sh3pxd2a, Ssr2, Syt1, Trappc9, Zmynd11
